# SCN11A

Organism: Homo sapiens
Source: miEAA, miRTarBase mature

microRNAs (2):
hsa-miR-196a-5p, hsa-miR-30c-5p
